thiosulfate transport
Sus scrofa, Gene Ontology annotations

The directed movement of thiosulfate into, out of or within a cell, or between cells, by means of some agent such as a transporter or pore.

Identifier: GO:0015709
Synonyms: thiosulphate transport
Parent terms: is a inorganic anion transport; is a sulfur compound transport
Aspect: biological process
Evidence codes: IBA biological aspect of ancestor

Genes annotated directly (1):
- SLC25A10 (solute carrier family 25 member 10): involved in, IBA
